Compounds and their targets, Probes & Drugs
Organism: Homo sapiens

DeFer-2: FTMT (cellular pActivity 4.77)
MITONAFIDE: FTO (biochemical pActivity 4.46); TOP2A (modulator); TOP2B (modulator)
CLAUSINE E: FTO (biochemical pActivity 4.56)
PD078619: FTO (biochemical pActivity 4.79)
PD063767: FTO (biochemical pActivity 5.18)
PD121194: FTO (biochemical pActivity 5.3; cellular pActivity 5.3)
FTO-IN-3: FTO (biochemical pActivity 5.47); ALKBH5 (biochemical pActivity 4.41)
FTO-IN-8: FTO (biochemical pActivity 6.0)
FTO-IN-7: FTO (biochemical pActivity 6.12)
ZLD115: FTO (biochemical pActivity 6.28)
UUN44923: FTO (biochemical pActivity 6.4)
FB23: FTO (biochemical pActivity 7.22)
QP73: FTO (degrader; biochemical pActivity 5.75)
FB23-2: FTO (inhibitor; biochemical pActivity 5.59; cellular pActivity 5.62)
ANCREMONAM: FTSI (binding agent)
PD059076: FTSI (inhibitor); BLAZ (inhibitor)
PD193928: FTSI (inhibitor; covalent)
PD193930: FTSI (inhibitor; covalent)
PD193976: FTSI (inhibitor; covalent)
PD194272: FTSI (inhibitor; covalent)
PD194274: FTSI (inhibitor; covalent)
PD194276: FTSI (inhibitor; covalent)
PD194281: FTSI (inhibitor; covalent)
PD194283: FTSI (inhibitor; covalent)
PD194301: FTSI (inhibitor; covalent)
PD194799: FTSI (inhibitor; covalent)
PD195105: FTSI (inhibitor; covalent)
PD195106: FTSI (inhibitor; covalent)
PD195108: FTSI (inhibitor; covalent)
PD195479: FTSI (inhibitor; covalent)
PD195605: FTSI (inhibitor; covalent)
PD169354: FTSZ (biochemical pActivity 4.19); FLT3 (covalent; biochemical pActivity 5.76)
UNC10217938A: FTSZ (biochemical pActivity 4.26)
PD096043: FTSZ (biochemical pActivity 5.11)
CCR-11: FTSZ (biochemical pActivity 5.82)
PC190723: FTSZ (biochemical pActivity 6.11)
FUBP1-IN-1: FUBP1 (cellular pActivity 4.8)
PD181897: FUCA1 (biochemical pActivity 4.04); BMY1 (biochemical pActivity 4.19); TCTS-154 (biochemical pActivity 6.05)
DEOXYFUCONOJIRIMYCIN: FUCA1 (biochemical pActivity 7.52); FUCA2 (biochemical pActivity 8.01)
MI-1851: FURIN (biochemical pActivity 11.0)
